ZNF547 (zinc finger protein 547)
Homo sapiens, ChEA3, Enrichr query co-occurrence library

Content: the 300 genes that most often appear with the factor in gene lists submitted for enrichment analysis

Co-occurring genes (299):
EGR1, COLEC11, FOS, ZNF416, SMIM29, ZNF419, ZNF443, CADPS2, TRAPPC2B, ZNF222, DDIT3, ZNF566, ZNF772, SGK1, ERRFI1, ZNF441, ZNF461, ZNF17, ATF3, ZNF548, DDIT4, KLF10, ZNF773, ZNF304, DNAJB4,
JUN, ASNS, ZNF583, ZNF404, RGS2, CXCL8, SLC7A11, BHLHE40, MYC, ZNF585A, ZNF555, CPA4, CCPG1, OSER1, ZNF528, HSPA6, CCN2, YPEL5, ZNF10, ZNF350, ZNF470, DUSP12, ZNF345, NR4A2, CHAC1,
MLLT11, PCDHGA5, PMAIP1, ZNF749, PPP1R15A, JDP2, RNF141, ZNF543, ZNF211, ZNF610, FOSB, ANXA1, ZNF571, ZNF606, ZNF551, ZNF823, HHAT, PCDHB16, ADAMTS6, ZNF285, MT2A, PGF, CELSR1, ZNF253, GDF15,
PIGU, ZNF550, CDKN1A, HNRNPU, ZFAND2A, FGFR1, ZNF585B, ZNF701, ARHGAP42, ZNF491, ZNF274, ZIK1, GADD45B, SGK3, HOOK2, PKN1, SLC7A5, POPDC2, ZNF420, SYBU, ZNF616, ZNF473, ZNF697, ZNF256, ZNF570,
CD55, CXCR4, PRNP, DHX8, TSC22D3, ZNF557, ZNF530, FANCA, ID3, SLC38A1, POPDC1, ZNF540, ZNF814, ZNF223, ITM2C, NCOA3, AUTS2, ZSCAN18, DNAJB1, ZNF140, ZNF134, ZNF28, ZNF83, NR3C1, ID1,
KCNMB3, VSIG2, POLR1G, HERPUD1, ZNF567, ZNF600, ZNF614, GCNA, CHD6, BACH2, CHEK2, SERTAD1, XK, AURKB, GNPDA1, ZNF569, ZNF613, DDR2, HECA, HOOK1, DLEC1, HMOX1, ARID5B, JMJD6, ZBTB20,
ZNF331, ZNF670, ZNF14, ZNF568, ZNF417, PLPPR3, SERPINB8, RORA, CCL2, TGIF1, FOSL1, MAP3K7CL, ZNF607, DPYSL2, CLK4, ID2, IFIT1, ZNF382, ZNF425, ZNF460, TRIB3, KLF4, MID1, TNFAIP8, ZNF776,
ZNF549, ZNF493, ATXN7L1, FHL2, RGS5, MLF1, NAV2, ZFP14, ZFP90, EIF5, SRCAP, ZNF615, ZNF264, ZBTB21, ZNF181, MAFB, CXCL10, KLF6, ZNF180, ZNF43, PDPK1, KDM6B, TSPYL2, THBS1, MTHFD2,
ZBTB45, HMGB2, THAP2, SOX4, NR1D2, GHITM, CLU, LONP1, ZNF226, ZNF234, ZNF267, ZNF426, ZNF329, ZNF529, MRTFA, GEM, CREB5, CITED2, STC2, PRUNE2, DUSP5, ZNF284, ZNF594, ZNF573, CREBRF,
LRIG1, BBC3, NR4A3, FZD9, GADD45A, ZNF235, ZGLP1, NAV3, LGALS12, MEIS1, MEF2C, FAM43A, CLCF1, ZNF544, IL32, HEY1, PTX3, ZNF436, PXDN, FOXP2, GABARAPL1, ERN1, QRICH2, ARRDC3, MAFF,
SORBS1, LCOR, ZNF766, TP53INP1, ZNF155, ARID3B, BTG2, TENT5C, OVGP1, PLIN2, DHRS3, BTG1, CPEB4, IFRD1, KAT6B, NEURL1, CREM, NEDD4L, ZNF184, CEMIP, ZNF432, ZNF667, ZNF266, ZNF527, SCG2,
RND3, PDE4DIP, IP6K2, PTK2B, BCL6, RCAN1, RFX3, ZNF45, ZNF433, ZNF577, SERPINE1, TNFSF9, MECOM, NFIB, MELTF, FANK1, ZFP36, ANXA2, FYN, PKIB, DNAJB9, CLDND1, HSPA1A, FEM1C
